Organism: Mus musculus
Source: MSigDB 2026.2.Mm, GO biological process

Members (103):
- Adar (adenosine deaminase, RNA-specific)
- Cactin (cactin, spliceosome C complex subunit)
- Cdc37 (cell division cycle 37)
- Ch25h (cholesterol 25-hydroxylase)
- Cnot7 (CCR4-NOT transcription complex, subunit 7)
- Cr2 (complement receptor 2)
- Csprs (component of Sp100-rs)
- Cul3 (cullin 3)
- Cul4a (cullin 4A)
- Dcst1 (DC-STAMP domain containing 1)
- Ddb1 (damage specific DNA binding protein 1)
- Eif4e2 (eukaryotic translation initiation factor 4E member 2)
- Fadd (Fas associated via death domain)
- Gigyf2 (GRB10 interacting GYF protein 2)
- Gm13271 (predicted gene 13271)
- Gm13275 (predicted gene 13275)
- Gm13276 (predicted gene 13276)
- Gm13283 (predicted gene 13283)
- Gpr108 (G protein-coupled receptor 108)
- Hdac4 (histone deacetylase 4)
- Ifih1 (interferon induced with helicase C domain 1)
- Ifitm1 (interferon induced transmembrane protein 1)
- Ifitm2 (interferon induced transmembrane protein 2)
- Ifitm3 (interferon induced transmembrane protein 3)
- Ifitm6 (interferon induced transmembrane protein 6)
- Ifitm7 (interferon induced transmembrane protein 7)
- Ifna1 (interferon alpha 1)
- Ifna11 (interferon alpha 11)
- Ifna12 (interferon alpha 12)
- Ifna13 (interferon alpha 13)
- Ifna14 (interferon alpha 14)
- Ifna15 (interferon alpha 15)
- Ifna16 (interferon alpha 16)
- Ifna2 (interferon alpha 2)
- Ifna4 (interferon alpha 4)
- Ifna5 (interferon alpha 5)
- Ifna6 (interferon alpha 6)
- Ifna7 (interferon alpha 7)
- Ifna9 (interferon alpha 9)
- Ifnab (interferon alpha B)
- Ifnar1 (interferon (alpha and beta) receptor 1)
- Ifnar2 (interferon (alpha and beta) receptor 2)
- Ifnb1 (interferon beta 1, fibroblast)
- Ifne (interferon epsilon)
- Ifnk (interferon kappa)
- Ikbke (inhibitor of kappaB kinase epsilon)
- Irak1 (interleukin-1 receptor-associated kinase 1)
- Irf3 (interferon regulatory factor 3)
- Irf7 (interferon regulatory factor 7)
- Isg15 (ISG15 ubiquitin-like modifier)
- Jak1 (Janus kinase 1)
- Lsm14a (LSM14A mRNA processing body assembly factor)
- Mavs (mitochondrial antiviral signaling protein)
- Mettl3 (methyltransferase 3, N6-adenosine-methyltransferase complex catalytic subunit)
- Mmp12 (matrix metallopeptidase 12)
- Morc3 (microrchidia 3)
- Mul1 (mitochondrial ubiquitin ligase activator of NFKB 1)
- Myd88 (myeloid differentiation primary response gene 88)
- Nlrc5 (NLR family, CARD domain containing 5)
- Oas1a (2'-5' oligoadenylate synthetase 1A)
- Oas1c (2'-5' oligoadenylate synthetase 1C)
- Oas1d (2'-5' oligoadenylate synthetase 1D)
- Oas1e (2'-5' oligoadenylate synthetase 1E)
- Oas1f (2'-5' oligoadenylate synthetase 1F)
- Oas1h (2'-5' oligoadenylate synthetase 1H)
- Oas2 (2'-5' oligoadenylate synthetase 2)
- Oas3 (2'-5' oligoadenylate synthetase 3)
- Oasl1 (2'-5' oligoadenylate synthetase-like 1)
- Oasl2 (2'-5' oligoadenylate synthetase-like 2)
- Ptpn2 (protein tyrosine phosphatase, non-receptor type 2)
- Rbm47 (RNA binding motif protein 47)
- Rbx1 (ring-box 1)
- Rnf185 (ring finger protein 185)
- Rnf220 (ring finger protein 220)
- Samhd1 (SAM domain and HD domain, 1)
- Setd2 (SET domain containing 2)
- Shfl (shiftless antiviral inhibitor of ribosomal frameshifting)
- Shmt2 (serine hydroxymethyltransferase 2 (mitochondrial))
- Sin3a (SIN3 transcription regulator family member A)
- Smim30 (small integral membrane protein 30)
- Smpd1 (sphingomyelin phosphodiesterase 1, acid lysosomal)
- Sp100 (nuclear antigen Sp100)
- Stat1 (signal transducer and activator of transcription 1)
- Stat2 (signal transducer and activator of transcription 2)
- Sting1 (stimulator of interferon response cGAMP interactor 1)
- Tbk1 (TANK-binding kinase 1)
- Trex1 (three prime repair exonuclease 1)
- Trim41 (tripartite motif-containing 41)
- Trim56 (tripartite motif-containing 56)
- Trim6 (tripartite motif-containing 6)
- Trim65 (tripartite motif-containing 65)
- Ttll12 (tubulin tyrosine ligase-like family, member 12)
- Tyk2 (tyrosine kinase 2)
- Ube2k (ubiquitin-conjugating enzyme E2K)
- Ubr4 (ubiquitin protein ligase E3 component n-recognin 4)
- Usp18 (ubiquitin specific peptidase 18)
- Usp27x (ubiquitin specific peptidase 27, X chromosome)
- Usp29 (ubiquitin specific peptidase 29)
- Wnt5a (WNT family member 5A)
- Ythdf2 (YTH N6-methyladenosine RNA binding protein 2)
- Ythdf3 (YTH N6-methyladenosine RNA binding protein 3)
- Zbp1 (Z-DNA binding protein 1)
- Zswim8 (zinc finger SWIM-type containing 8)

Set: GOBP_RESPONSE_TO_TYPE_I_INTERFERON
response to type I interferon
Exact source: GO:0034340
